Organism: Rattus norvegicus
Source: Gene Ontology annotations
Aspect: biological process
Evidence codes: IBA biological aspect of ancestor; IEA electronic annotation; IMP mutant phenotype; ISO sequence orthology; ISS sequence or structural similarity

Genes annotated directly (7):
- Aurkb (aurora kinase B): involved in, IMP PMID:9450992; ISS; IEA; ISO
- Rhoa (ras homolog family member A): involved in, ISS; ISO
- Snx18 (sorting nexin 18): involved in, IBA; IEA; ISO
- Snx33 (sorting nexin 33): involved in, IBA; IEA; ISO
- Snx9 (sorting nexin 9): involved in, IEA; ISO
- Spire1 (spire-type actin nucleation factor 1): involved in, IBA; ISO
- Spire2 (spire-type actin nucleation factor 2): involved in, IBA; IEA; ISO

Further genes annotated to more specific terms (1):
- Plk1 (polo-like kinase 1)

GO term: cleavage furrow formation
Generation of the cleavage furrow, a shallow groove in the cell surface near the old metaphase plate that marks the site of cytokinesis. This process includes the recruitment and localized activation of signals such as RhoA at the site of the future furrow to ensure that furrowing initiates at the correct site in the cell.
Identifier: GO:0036089
Parent terms: is a cytokinetic process; is a plasma membrane invagination; part of cytoskeleton-dependent cytokinesis
Child terms with annotated genes: mitotic cleavage furrow formation (2)
